Gene set: chondrocyte differentiation
Species: Homo sapiens
Database: Harmonizome dataset GO Biological Process Annotations 2025
Description: The process in which a chondroblast acquires specialized structural and/or functional features of a chondrocyte. A chondrocyte is a polymorphic cell that forms cartilage. (Gene Ontology, GO_0002062)
Link: http://amigo.geneontology.org/amigo/term/GO:0002062
Set type: biological process
Association: gene-biological process associations from curated gene annotations
Measurement: association by literature curation

Genes (33):
EIF2AK3 OSR1 CREB3L2 FGFR3 CCN3 SLC39A14 SOX6 BMPR2 WNT2B SLC26A2 GPLD1 SOX5 MEF2C BMP4 SNX19 OSR2 RUNX3 RUNX1 HES5 WNT7A BMP2 SOX9 WNT10B WNT5B SULF2
SCX RUNX2 BMPR1B HMGA2 TGFB1 SULF1 AMELX NFIB
